Organism: Homo sapiens
Source: Harmonizome dataset GO Cellular Component Annotations 2015
Set type: cellular component

Genes (7):
MT-CO3, COX6A2, COX4I2, MT-CO1, MT-CO2, COXFA4, COX6A1

Gene set: respiratory chain complex iv
A part of the respiratory chain, containing the 13 polypeptide subunits of cytochrome c oxidase, including cytochrome a and cytochrome a3. Catalyzes the oxidation of reduced cytochrome c by dioxygen (O2). (Gene Ontology, GO_0045277)
Link: http://amigo.geneontology.org/amigo/term/GO:0045277
